Organism: Homo sapiens
Source: Harmonizome dataset Rummagene Transcription Factor Associations 2026
Set type: transcription factor
Association: gene-transcription factor associations from automated text-mining of biomedical literature
Measurement: association by text-mining

Genes (30):
AKR1B1, BNIP3L, CBX3, CUTA, DBR1, DGUOK, DIABLO, DNAJC11, EID2, EXOC4, GTF2H1, HPS6, HSD17B10, MCM3AP, NELFCD, PNPT1, PSMD14, PSMD4, REX1BD, RIN3, SEL1L, SHKBP1, SLC50A1, SMG5, SUPT4H1,
TOP2A, TRIAP1, UBLCP1, ZMPSTE24, ZNF574

Set: PMC12103066-FEBS-292-2688-s001.pdf-157-MBD6_MBD6
Study: PMC12103066
